Organism: Gallus gallus
Source: Gene Ontology annotations
Aspect: biological process
Evidence codes: IEA electronic annotation

Genes annotated directly (2):
- CAD (carbamoyl-phosphate synthetase 2, aspartate transcarbamylase, and dihydroorotase): involved in, IEA
- UMPS (uridine monophosphate synthetase): involved in, IEA

GO term: 'de novo' UMP biosynthetic process
The chemical reactions and pathways resulting in the formation of UMP, uridine monophosphate, starting with the synthesis of (S)-dihydroorotate from bicarbonate; UMP biosynthesis may either occur via reduction by quinone, NAD+ or oxygen.
Identifier: GO:0044205
Synonyms: 'de novo' UMP biosynthesis
Parent terms: is a UMP biosynthetic process
